Factor: mod(mdg4) (Q86B87) (part 2 of 2)
Species: Drosophila melanogaster
Database: GTRD 18.06
Method: at least one ChIP-seq meta-cluster of the factor in the promoter, -1000 to +100 bp from the transcription start site

Bound genes, continued:
ics, Ide, Idgf3, Idh, Idh3a, Ids, if, IFT52, IFT57, Ih, IleRS-m, IM18, imd, Imp, ImpL2, inaE, inaF-C, inc, Indy, Ing3, Inos, InR, insc, IntS11, IntS6,
IntS9, inv, Inx5, IP3K1, IP3K2, Ip6k, Ir56e, Ir60e, Ir76a, Irk3, IRSp53, Iswi, ItgaPS5, Itgbn, ITP, Itpr, jagn, jar, Jasper, jdp, Jhbp4, Jheh1, Jheh2, JhI-21, JhI-26,
jigr1, JIL-1, jim, jing, JMJD7, Jon65Ai, Jon74E, jp, Jra, jtb, jumu, Jupiter, jvl, Kank, kappaTry, Karl, Kat60, kay, Kcmf1, Kdm2, Kdm3, Keap1, kek1, kek4, kek5,
kel, ken, kermit, Khc-73, kibra, Kif3C, kirre, klar, klg, Klp98A, klu, kmr, kn, ko, koi, KP78a, KP78b, Kpc1, Kr, Kr-h1, kra, kraken, ksr, kst, kug,
kuk, Kul, kuz, l(1)G0196, l(1)G0320, l(1)G0469, l(2)34Fd, l(2)37Cb, l(2)37Cd, l(2)k09022, l(2)k10201, l(3)76BDm, l(3)87Df, l(3)mbn, l(3)psg2, Lac, lace, lama, LanA, LanB1, LanB2, lap, Lapsyn, larp, Larp4B,
Larp7, Lasp, lawc, lbe, lbk, lbm, Lcp2, Lcp3, Leash, lectin-22C, lectin-24Db, lectin-28C, Lectin-galC1, LeuRS-m, levy, Lim1, lin, lin-28, lin-52, Liprin-alpha, Lk6, Lkb1, lmgA, lmgB, Lmpt,
lncRNA:CR30055, lncRNA:CR31840, lncRNA:CR32218, lncRNA:CR32368, lncRNA:CR32582, lncRNA:CR33963, lncRNA:CR33987, lncRNA:CR34024, lncRNA:CR34044, lncRNA:CR40172, lncRNA:CR40465, lncRNA:CR42549, lncRNA:CR42657, lncRNA:CR42719, lncRNA:CR42862, lncRNA:CR43053, lncRNA:CR43130, lncRNA:CR43144, lncRNA:CR43301, lncRNA:CR43431, lncRNA:CR43496, lncRNA:CR43611, lncRNA:CR43626, lncRNA:CR43644, lncRNA:CR43651,
lncRNA:CR43654, lncRNA:CR43686, lncRNA:CR43718, lncRNA:CR43753, lncRNA:CR43808, lncRNA:CR43835, lncRNA:CR43857, lncRNA:CR43881, lncRNA:CR43892, lncRNA:CR43900, lncRNA:CR43907, lncRNA:CR43911, lncRNA:CR43945, lncRNA:CR44068, lncRNA:CR44127, lncRNA:CR44145, lncRNA:CR44172, lncRNA:CR44206, lncRNA:CR44208, lncRNA:CR44209, lncRNA:CR44218, lncRNA:CR44274, lncRNA:CR44284, lncRNA:CR44299, lncRNA:CR44302,
lncRNA:CR44312, lncRNA:CR44315, lncRNA:CR44317, lncRNA:CR44410, lncRNA:CR44415, lncRNA:CR44458, lncRNA:CR44471, lncRNA:CR44503, lncRNA:CR44508, lncRNA:CR44539, lncRNA:CR44551, lncRNA:CR44726, lncRNA:CR44727, lncRNA:CR44728, lncRNA:CR44733, lncRNA:CR44740, lncRNA:CR44759, lncRNA:CR44762, lncRNA:CR44763, lncRNA:CR44766, lncRNA:CR44780, lncRNA:CR44782, lncRNA:CR44795, lncRNA:CR44805, lncRNA:CR44813,
lncRNA:CR44831, lncRNA:CR44833, lncRNA:CR44842, lncRNA:CR44865, lncRNA:CR44867, lncRNA:CR44868, lncRNA:CR44895, lncRNA:CR44904, lncRNA:CR44933, lncRNA:CR44939, lncRNA:CR44966, lncRNA:CR44974, lncRNA:CR44999, lncRNA:CR45031, lncRNA:CR45054, lncRNA:CR45183, lncRNA:CR45215, lncRNA:CR45221, lncRNA:CR45223, lncRNA:CR45267, lncRNA:CR45277, lncRNA:CR45284, lncRNA:CR45297, lncRNA:CR45318, lncRNA:CR45321,
lncRNA:CR45339, lncRNA:CR45340, lncRNA:CR45355, lncRNA:CR45364, lncRNA:CR45381, lncRNA:CR45400, lncRNA:CR45433, lncRNA:CR45434, lncRNA:CR45463, lncRNA:CR45474, lncRNA:CR45517, lncRNA:CR45540, lncRNA:CR45542, lncRNA:CR45559, lncRNA:CR45564, lncRNA:CR45582, lncRNA:CR45609, lncRNA:CR45618, lncRNA:CR45627, lncRNA:CR45632, lncRNA:CR45650, lncRNA:CR45668, lncRNA:CR45681, lncRNA:CR45684, lncRNA:CR45717,
lncRNA:CR45758, lncRNA:CR45805, lncRNA:CR45906, lncRNA:CR45937, lncRNA:CR45939, lncRNA:CR45962, lncRNA:CR45997, lncRNA:CR46006, lncRNA:CR46009, lncRNA:CR46022, lncRNA:CR46075, lncRNA:CR46085, lncRNA:CR46086, lncRNA:CR46198, lncRNA:CR46206, lncRNA:CR46258, lncRNA:CR46265, lncRNA:CR46336, lncRNA:Hsromega, lncRNA:roX1, lncRNA:roX2, lncRNA:yar, Lnk, Lnpk, loco,
lola, lolal, Lon, Lpin, LpR2, lqf, Lrch, LRP1, Lrrk, Lsd-2, LSm1, Lsp1alpha, luna, lute, LysB, LysRS, LysS, LysX, lz, M6, mAChR-B, Mad1, MAGE, Magi, mahj,
mam, mamo, Mapmodulin, mars, mask, Mat1, Mau2, mbf1, mbl, Mbs, mbt, Mcad, Mcm7, MCPH1, Mctp, MCU, mdu, mdy, Mec2, MED19, MED6, Mef2, mEFTs, mei-9, mei-P26,
mei-W68, Mekk1, melt, Meltrin, Men, Men-b, Mes2, meso18E, MESR3, Mettl3, mew, mfas, Mfe2, mfr, mfrn, MFS10, MFS3, Mgat2, Mgat4a, Mgstl, mh, Mhcl, mib1, mid, mIF2,
milt, mim, miple2, Mipp2, mir-1001, mir-11182, mir-14, mir-2501, mir-275, mir-279, mir-282, mir-303, mir-305, mir-34, mir-3641, mir-4912, mir-4949, mir-4955, mir-4957, mir-4962, mir-4968, mir-4975, mir-4978, mir-4980, mir-4981,
mir-4985, mir-9377, mir-966, mir-982, mir-986, mir-995, mir-iab-8, mirr, Mkp, Mkp3, Mks1, mld, Mmp1, Mms19, mnb, mnd, MnM, Mnr, Mnt, Mob2, Mocs1, mod(mdg4), modSP, Moe, moi,
mol, Mondo, mor, Mp, MP1, Mpc1, Mpcp2, Mps1, mri, mrj, Mrm2, Mrp4, mRpL1, mRpL11, mRpL13, mRpL16, mRpL18, mRpL22, mRpL30, mRpL32, mRpL33, mRpL34, mRpL38, mRpL47, mRpL53,
mRpL9, mRpS14, mRpS23, mRpS6, mrt, msi, Msp300, MsR1, MsR2, MsrA, Mst84Dd, mt:CoI, mt:ND4L, mt:tRNA:Cys-GCA, mt:tRNA:Pro-TGG, mt:tRNA:Ser-TGA, mt:tRNA:Tyr-GTA, Mtch, mtd, MTF-1, mtgo, mthl1, mthl10, mthl14, mthl3,
mthl5, mthl9, mtm, Mtmr6, MtnA, MtnB, Mtp, Mtpalpha, mts, mtsh, mtSSB, mub, Mur11Da, mura, Mvd, Mvk, Mvl, mxc, Myc, Myd88, Myo31DF, Myo61F, MYPT-75D, mys, Myt1,
N, Naa15-16, Naa20B, Naa40, Naa80, nAChRalpha3, nAChRalpha7, nAChRbeta3, NaCP60E, Nadk1a, Nadk1b, nan, NaPi-III, Naprt, narya, Nasp, NAT1, Naxe, Ncc69, nclb, ND-75, ND-B17, ND-B8, ND-MWFE, Ndae1,
neb, Neb-cGP, nebu, Nedd4, nej, Nelf-A, Nemp, nemy, Nep1, Nepl16, Nepl4, Nepl8, nes, NetA, neur, Nf-YA, Nf-YC, NFAT, ng4, Nhe3, NijB, NimC3, Nin, Nipsnap, NK7.1,
NKCC, nkd, NLaz, Nnf1b, noc, nod, nolo, Non1, nonA-l, nonC, Nop17l, nop5, nopo, norpA, Nost, Not1, Np, Npc2b, Npc2c, Npl4, Nrg, Nrt, nrv1, nrv2, nrv3,
Nsf2, nsl1, Nt5b, Nt5c, Ntan1, Ntf-2, Ntf-2r, NTPase, NtR, Nuak, nub, NUCB1, nudC, nudE, nuf, Nulp1, numb, Nup153, Nup154, Nup205, Nup214, Nup44A, Nup50, Nup54, Nup58,
Nup93-1, nwk, nxf4, oaf, Oat, Oatp30B, Oatp58Dc, Oatp74D, obe, Obp56b, Obp99b, oc, ocm, Ocrl, Oda, OdsH, Ogdh, Ogg1, ogre, ohgt, okr, olf413, Oli, omd, opa,
Opa1, Opbp, Optix, Or59a, Or88a, Or92a, Orc4, Orcokinin, orion, Oseg2, Oseg5, Osi17, Osi2, Osi8, osp, osy, Ote, otk, otk2, OtopLa, out, ovo, OXA1L, p130CAS, p23,
p24-1, p38b, p47, P58IPK, P5cr-2, pAbp, Pabp2, Paics, pain, Paip2, Pak, pall, pan, PAN2, PAN3, Panx, par-1, Parg, Paris, park, parvin, pasi1, path, Patronin, Patsas,
Pax, pbl, Pbp49, Pc, Pcd, Pcf11, PCNA2, pcs, Pcyt1, Pdcd4, Pde11, Pde6, Pde8, pdgy, Pdha, Pdk1, pdm3, Pdp, Pdp1, PDZ-GEF, pea, peb, Pect, PEK, pen-2,
pes, Pex1, Pex11c, Pex19, Pez, Pfas, Pfk, Pgant1, Pgant2, Pgant3, Pgant4, Pgant7, Pgi, Pgk, PGRP-LA, PGRP-LD, PGRP-LE, PGRP-LF, ph-d, ph-p, PH4alphaEFB, Phae2, PheRS-m, PhKgamma, Pi3K59F,
Pi3K68D, Pi4KIIalpha, Pi4KIIIalpha, pico, Piezo, PIG-A, PIG-F, PIG-H, pigs, Pino, PIP5K59B, pippin, pira, Pisd, Pits, Pitslre, pk, Pk34A, Pka-C1, Pka-C3, Pka-R2, pkaap, Pkc53E, Pldn, Plekhm1,
pll, Plp, plum, plx, Pmi, Pms2, Pngl, pnt, pnut, PNUTS, Pof, PolI, Polr1B, Polr1C, Polr1H, Polr2D, Polr2H, Polr2I, Polr3B, polybromo, Pomp, pon, Pop2, Pp2B-14D, Ppa,
Pph13, ppk12, ppk21, Ppox, Ppt1, PpV, pr, prage, PRAS40, pre-mod(mdg4)-B, pre-mod(mdg4)-G, pre-mod(mdg4)-H, pre-mod(mdg4)-I, pre-mod(mdg4)-J, pre-mod(mdg4)-K, pre-mod(mdg4)-L, pre-mod(mdg4)-P, pre-mod(mdg4)-T, pre-mod(mdg4)-Z, Prestin, prg, Prip, PRL-1, pros, Prosalpha2,
Prosap, Prp16, Prp8, Prps, Prtl99C, prtp, Prx2, ps, Psa, Psc, psq, pst, ptc, pths, PTP-ER, Ptp10D, Ptp99A, Ptth, puc, pug, pum, puml, Pura, Pus1, Pus7,
Pvf1, Pvf2, Pvf3, Pvr, px, pxb, pyd, Pyroxd1, pyx, pzg, QIL1, qin, qless, qm, r, r-l, r2d2, Rab14, Rab23, Rab26, Rab32, Rab39, RabGGTa, Rac2, RacGAP84C,
Rack1, Rad51D, Raf, Rai1, Rala, RalGPS, Ranbp21, RanBPM, RapGAP1, raptor, ras, Ras64B, RasGAP1, raskol, raw, Rbfox1, Rca1, Rcc1, Rcd-1, Rcd1, Rcd5, Rchy1, rdgA, rdgB, rdgBbeta,
Rdh1, rdx, Reck, RecQ5, red, ReepA, Reg-2, Reg-5, Regnase-1, regucalcin, Rel, Remo, rempA, REPTOR, retm, RfC38, RFeSP, rg, Rgk1, Rgl, rgn, rgr, Rh3, Rh4, Rh5,
Rhau, rhea, rho, rho-6, RhoBTB, RhoGAP18B, RhoGAP19D, RhoGAP71E, RhoGAPp190, RhoGEF2, RhoGEF3, RhoL, RhoU, rib, Ric, Rift, Rim2, RIOK2, Ripalpha, Rlip, RluA-1, Rm62, RN-tre, RNaseMRP:RNA, RnpS1,
ro, robo1, robo2, Roc2, roh, rols, Root, Rop, roq, rost, Rox8, RpL13, RpL13A, RpL17, RpL22, RpL23, RpL23A, RpL26, RpL3, RpL30, RpL37-1, RpL37A, RpL41, RpL7, RpL7-like,
RpL9, RpLP2, Rpn1, Rpn13, Rpn8, Rpp20, RpS10a, RpS11, RpS13, RpS14a, RpS15, RpS17, RpS21, RpS28a, RpS28b, RpS5a, RpS7, RpS9, Rpt6, Rrp4, Rrp40, Rrp5, Rsbp15, rsh, Rtel1,
Rtf1, Rtnl1, rtv, Rubicon, rump, rut, RyR, S, salm, salr, sals, Sam-S, Samuel, Sap-r, Sap30, Sar1, Sarm, Sas10, sax, Saysd1, sbb, Sbds, Sbp2, Sc2, SCaMC,
Scamp, SCAR, Sce, scf, Scgbeta, scny, Scox, Scr, scra, scramb1, scrib, Scsalpha1, Scsalpha2, ScsbetaA, scyl, sd, Sdc, sdt, sea, Sec61alpha, Sec61beta, Sec61gamma, Sec63, Secp43, SecS,
sei, SelG, SelR, Sema1a, Sema1b, Sema2b, Sema5c, Semp1, Septin1, Septin4, SERCA, Serinc, serp, sesB, Sesn, Set2, sev, Sf3b5, Sfp26Ad, Sfxn2, sgg, sgl, sgll, Sgs3, Sgt,
Sgt1, SH3PX1, Shc, shep, shg, Shmt, shn, shot, Shrm, shtd, shv, sick, side-II, side-III, side-IV, side-V, sif, Sik3, simj, Sin3A, sip1, sip2, Sirup, skd, SKIP,
SkpB, sktl, sky, sl, SLC5A11, slgA, Slh, Slik, slim, slo, SLO2, slp1, slp2, Slu7, slv, sm, smal, smash, SMC1, SmD3, smg, Smg6, smid, smp-30, SMSr,
Smyd4-3, Smyd4-4, SmydA-8, sncRNA:641, SNF4Agamma, Snoo, snoRNA:185, snoRNA:229, snoRNA:2R:9445205, snoRNA:2R:9445410, snoRNA:hts-a, snoRNA:M, snoRNA:Me18S-A469, snoRNA:Me18S-C1096, snoRNA:Me18S-C1968, snoRNA:Me28S-A1322, snoRNA:Me28S-A2113, snoRNA:Me28S-G3081a, snoRNA:Me28S-G980, snoRNA:Me28S-U2134a, snoRNA:Me28S-U2134b, snoRNA:Or-aca4, snoRNA:Psi18S-176, snoRNA:Psi18S-301, snoRNA:Psi28S-1153,
snoRNA:Psi28S-1232, snoRNA:Psi28S-3342, snoRNA:U3:9B, Snp, snRNA:7SKa, snRNA:LU, snRNA:U11, snRNA:U1:21D, snRNA:U1:95Ca, snRNA:U2:34ABb, snRNA:U2:34ABc, snRNA:U4:39B, snRNA:U5:34A, snRNA:U5:63BC, snRNA:U7, snRNP-U1-70K, snRNP-U1-C, SNRPG, sns, Snx27, Snx3, Sobp, Socs16D, Socs36E, sog,
solo, sowah, Sox102F, Sox14, Sox15, SoxN, SP1173, sp3, Spase12, Spase22-23, spd-2, spdi, SpdS, Spec2, spen, spg, spi, spidey, Spindly, spir, spirit, Spn28Db, Spn42Da, Spn43Aa, Spn77Bb,
Spn88Eb, SPoCk, Spp, SppL, spri, Spt-I, spz, spz6, Sqor, squ, sqz, sr, sra, Src64B, SREBP, Srg3, srp, Srp19, Srrm234, Ssadh, Ssl1, ssp3, SsRbeta, st, sta,
stai, Stat92E, stc, step, stg, stil, Stip1, stj, stl, Stoml2, strat, Strip, Stt3A, stwl, stx, sty, Su(dx), su(r), Su(var)2-HP2, Su(var)3-3, Su(z)2, subdued, sug, Sur-8, sut1,
sut3, Svil, svp, svr, Sxl, Syb, Syn2, Syngr, Synj, Syp, Syt1, Syt12, Syx17, Syx1A, T48, tacc, Taf1, Taf4, Taf6, Tailor, Tak1, Taldo, Tango14, Tango2, Tango5,
Tango9, tant, tapas, Tapdelta, tara, Targ3, Task6, tau, tay, Taz, Tb, Tbcc, tbrd-3, Tdrd3, Teh1, Tehao, tei, tej, Ten-a, Ten-m, Tep1, Tep2, Tep3, Tep4, Tet,
TfIIA-L, TfIIA-S, TfIIEalpha, TfIIS, Tgi, tgo, Tgs1, THADA, Thor, ThrRS, Tig, Tim17b1, Timp, Tina-1, tinc, tio, Tis11, Tk, tko, tkv, Tlk, Tm1, Tmem131, Tmem43, Tmhs,
tmod, Tmtc1, Tmtc2, tna, Tob, toc, tok, Toll-7, Tollo, Top1, Top2, Top3beta, tou, tow, Tpi, TppII, Tpst, TRAM, trbd, trbl, trc, Tre1, Treh, Tret1-1, Trf2,
Trf4-1, Trim9, Trissin, Trl, tRNA:Ala-AGC-2-3, tRNA:Ala-AGC-2-6, tRNA:Ala-AGC-2-7, tRNA:Ala-AGC-2-8, tRNA:Ala-CGC-1-1, tRNA:Ala-CGC-1-2, tRNA:Ala-CGC-1-3, tRNA:Ala-TGC-1-1, tRNA:Arg-ACG-1-3, tRNA:Arg-ACG-1-4, tRNA:Arg-CCT-1-2, tRNA:Arg-CCT-1-3, tRNA:Arg-TCG-2-1, tRNA:Arg-TCG-2-2, tRNA:Arg-TCT-1-1, tRNA:Asn-GTT-1-1, tRNA:Asn-GTT-1-2, tRNA:Asn-GTT-1-3, tRNA:Asn-GTT-1-4, tRNA:Asn-GTT-1-6, tRNA:Asn-GTT-1-7,
tRNA:Asn-GTT-1-8, tRNA:Asp-GTC-1-4, tRNA:Asp-GTC-1-5, tRNA:Cys-GCA-1-3, tRNA:Glu-CTC-1-1, tRNA:Glu-CTC-2-1, tRNA:Glu-CTC-2-2, tRNA:Glu-CTC-2-3, tRNA:Glu-TTC-1-1, tRNA:Glu-TTC-1-2, tRNA:Glu-TTC-1-5, tRNA:Glu-TTC-1-6, tRNA:Gly-GCC-1-1, tRNA:Gly-GCC-1-12, tRNA:Gly-GCC-1-13, tRNA:Gly-GCC-1-3, tRNA:Gly-GCC-1-9, tRNA:Gly-TCC-1-2, tRNA:Gly-TCC-2-2, tRNA:Ile-AAT-1-1, tRNA:Ile-AAT-1-3, tRNA:Ile-AAT-1-4, tRNA:Ile-AAT-1-5, tRNA:Ile-AAT-1-6, tRNA:Ile-AAT-1-7,
tRNA:Ile-AAT-1-8, tRNA:Ile-AAT-2-1Psi, tRNA:Ile-TAT-1-1, tRNA:Ile-TAT-1-2, tRNA:iMet-CAT-1-1, tRNA:iMet-CAT-1-2, tRNA:iMet-CAT-1-4, tRNA:iMet-CAT-1-5, tRNA:Leu-AAG-1-1, tRNA:Leu-CAA-1-1, tRNA:Leu-CAA-2-1, tRNA:Leu-CAA-2-2, tRNA:Leu-CAA-2-3, tRNA:Leu-CAG-1-1, tRNA:Leu-CAG-1-5, tRNA:Leu-CAG-1-6, tRNA:Leu-TAA-2-1, tRNA:Leu-TAG-1-1, tRNA:Leu-TAG-1-2, tRNA:Lys-CTT-1-1, tRNA:Lys-CTT-1-10, tRNA:Lys-CTT-1-12, tRNA:Lys-CTT-1-4, tRNA:Lys-CTT-1-5, tRNA:Lys-CTT-2-1Psi,
tRNA:Lys-TTT-2-1, tRNA:Lys-TTT-2-5, tRNA:Met-CAT-1-1, tRNA:Met-CAT-1-2, tRNA:Phe-GAA-1-4, tRNA:Phe-GAA-1-5, tRNA:Pro-AGG-1-2, tRNA:Pro-AGG-1-4, tRNA:Pro-AGG-1-7, tRNA:Pro-CGG-1-1, tRNA:Pro-CGG-2-1, tRNA:Pro-CGG-2-3, tRNA:Pro-TGG-1-1, tRNA:Pro-TGG-1-5, tRNA:Ser-AGA-2-4, tRNA:Ser-CGA-1-1, tRNA:Ser-CGA-1-2, tRNA:Ser-CGA-1-4, tRNA:Ser-GCT-1-1, tRNA:Ser-GCT-2-4, tRNA:Ser-GCT-2-5, tRNA:Ser-TGA-1-1, tRNA:Ser-TGA-2-1, tRNA:Thr-AGT-1-2, tRNA:Thr-AGT-1-4,
tRNA:Thr-AGT-2-1, tRNA:Thr-TGT-2-1, tRNA:Thr-TGT-2-3, tRNA:Trp-CCA-2-2, tRNA:Trp-CCA-2-3, tRNA:Trp-CCA-2-4, tRNA:Trp-CCA-2-5, tRNA:Trp-CCA-2-6, tRNA:Tyr-GTA-1-6, tRNA:Tyr-GTA-1-7, tRNA:Tyr-GTA-1-8, tRNA:Val-AAC-2-1, tRNA:Val-AAC-2-2, tRNA:Val-AAC-2-4, tRNA:Val-CAC-1-1, tRNA:Val-TAC-1-1, tRNA:Val-TAC-1-2, trol, Trpm, trr, Trs31, trx, Trx2, TrxT, Ts,
Tsen34, tsh, Tsp39D, Tsp42Ed, Tsp42Ee, Tsp42Ef, Tsp42El, Tsp47F, Tsp66E, Tsp86D, Tsp96F, Tspo, Tsr1, Ttc1, Ttd14, tth, ttk, TTLL12, TTLL15, TTLL4A, tty, tud, tun, twe, twit,
twr, twz, tx, TyrR, tzn, U2A, U2af38, U4-U6-60K, Uba1, Ubc6, UbcE2H, Ubi-p63E, ubl, Ubqn, Ufd1, Ugt302C1, Ugt303B2, Ugt316A1, Ugt36A1, Ugt36F1, Uhg1, Ulp1, unc, Unc-115a, unc-119,
unc-4, unc-5, Unc-76, upd3, UQCR-Q, Use1, ush, usp, Usp1, Usp15-31, Usp16-45, uzip, vari, vas, veil, velo, verm, vg, Vha100-2, Vha100-4, Vha13, Vha14-1, Vha16-1, Vha55, Vha68-2,
VhaAC39-2, VhaPPA1-1, vig, vih, vimar, vir, vkg, Vm32E, Vmat, Vml, Vps33B, Vps35, Vps39, Vps4, Vps50, vsg, Vsx2, wac, wake, wapl, waw, wb, wcy, wda, wdb,
wde, Wdr24, Wdr62, Wdr81, Wdr92, wech, wgn, whd, wit, wkd, wmd, wnd, Wnk, Wnt5, wrd, wrm1, wrm2, Wsck, wuho, wun, wun2, wus, Wwox, X11L, xit,
Xpac, Xpd, Xport-A, Xport-B, XRCC1, Xrcc2, Xrp1, yata, yem, yrt, ytr, yuri, ZC3H3, zfh1, Zip89B, Zip99C, Ziz, ZnT41F, ZnT63C, ZnT86D, zpg, Zw, Zwilch
